# putamen

Organism: Mus musculus
Source: Enrichr library Allen Brain Atlas
Set type: genes expressed above or below the brain average in a brain structure
Resource: http://www.brain-map.org/

Up-regulated or higher (301):
Abi2, Ablim2, Actl6b, Actn1, Actr3, Acvr1c, Acvrl1, Acy1, Adcy5, Adora2a, Aff3, Akap1, Ap1ar, Ap1s1, Arf3, Arg2, Arhgap19, Arhgef9, Arl4d, Arpp19, Arpp21, Asphd2, Atp2b1, ATP5J2-PTCD1, B3gnt2,
Bag5, Bbs2, Bcl11b, Bcr, C15ORF59, C2cd2l, C3ORF70, C7ORF62, Ca11, Ca12, Hpca, Cacna1h, Cacna2d3, Cacnb1, Cacnb2, Cacng4, Calb1, Cbr3, Ccm2, Ccng2, Cd4, Cdc42ep3, Cdhr3, Cdk19, Cebpd,
Chmp1b, Chrm4, Chst11, Ckm, Clip4, Cnot7, Cnr1, Cnst, Coch, Cpne5, Cpsf3, Crybg3, Ctnna1, Cuzd1, Cyld, D5Ertd579e, Dach1, Dgkb, Dgkh, Dgki, Dhx32, Dlgap2, Dlgap3, Dlx6, Dock4,
Dolpp1, Dpy19l3, Drd1, Drd2, E2f3, Ece1, Efna1, Egr4, Elmod1, Eml5, Erlin1, Fam110b, Fam111a, Fam171a1, Fbxl16, Fgf14, Flrt3, Foxo1, Frmd8, Gabra4, Gabrd, Galnt13, Gcnt2, Gnal, Gnb5,
Gng7, Gpr139, Gpr146, Gpr155, Gpr158, Gpr6, Gpr83, Gpr88, Gprin3, Gripap1, Gsg1l, Gucy1a1, H1f2, Htr1b, Id4, Inf2, Ints7, Ippk, Itga5, Itga9, Itgb1bp1, Itpr1, Ivns1abp, Kazn, Kcna4,
Kcnab1, Kcnip2, Kcnj2, Kcnj4, Kcnk2, Kcnq5, Kcnt1, Kdm3a, KIAA1211L, KIAA1324, KIAA1377, KIAA1462, Klf9, Klhl2, Kremen1, Lingo3, Lmo7, Lpl, Lrrk2, Man1a, Mbd2, Mbnl2, Lpcat4, Mchr1, Me2,
Meis2, MGC50722, Mme, Mn1, Myh10, Myo1b, Necab2, Neto1, Ngef, Nrg2, Ntrk1, Nup93, OR11L1, Or8i2, Osbpl8, Otulinl, P4ha1, Pard3, Pbx3, Pcdhga10, Pcp4, Pde10a, Pde7b, Pdp1, Pdpk1,
Pdyn, Penk, Phactr1, Phyhip, Pigw, Pik3c2b, Plcb1, Plcl2, Plekha5, Pmepa1, Pou3f4, Ppp1ca, Ppp1r16b, Ppp1r1b, Ppp1r2, Ppp1r7, Ppp1r9a, Ppp2r2a, Ppp2r5d, Ppp3ca, Ppp4r4, Prkar2b, Prkcb, Prkch, Cap1,
Ptpn5, Pttg1ip, Rarb, Rasd2, Rasgef1a, Rasgef1b, Rasgrp2, Rbfox1, Rcn1, Reln, Rem2, Rgs2, Rgs20, Rgs4, Rgs7bp, Rgs8, Rgs9, Rhobtb2, Ric8b, Robo2, Rps6ka4, Rps6ka5, Rragd, Rundc1, Ryr1,
S100pbp, Scn4b, Scrn1, Scube3, Sema5b, Serpina9, Serpine2, Sertad4, Sesn3, Sfxn1, Sh2d5, Sh3gl3, Sh3rf2, Shb, Slc10a2, Slc17a8, Slc25a27, Slc2a13, Slc35d3, Slc41a1, Slc4a4, Slc6a16, Slc6a6, Slk, Smad4,
Smarcd1, Smarcd3, Smpd3, Sorbs1, Sorcs2, Sowaha, Sox8, Spata2l, Speg, Spock3, Spred1, Spry2, Srgap1, Srm, St8sia3, Stk26, Strn, Sumo3, Sun2, Syt14, Sytl5, Tac1, Tacr1, Tbc1d8, Tdrd7,
Tent2, Tesc, Thsd7a, Tiam2, Tle1, Tle4, Tlnrd1, Tmem88, Tmod1, Tnfrsf8, Tomm70a, Tpst1, Traip, Tsen34, Txndc2, Unc79, Upk3b, Usp28, Usp3, Ypel2, Zan, Zdhhc14, Zfp385b, Zfyve28, ZNF180,
Zswim6

Down-regulated or lower (300):
Pilra, Siglece, Tnrc6a, Kat5, Tshz2, Rpusd4, Pak4, Ddx55, Ciao1, Rere, Lhx5, Coq7, Camk2d, Stxbp1, Bend6, Tcea3, Zbtb41, Sgcd, Pnpla3, Tmx1, Aqp9, Reps1, Hoxb6, Relb, Odf2l,
Tpra1, Dennd4b, Slc17a6, Pip5kl1, Whamm, Maged2, Igdcc4, Rnaseh2a, Mast1, Tymp, Hectd2, Zfp263, Gys1, Csdc2, SULT1C3, Calb2, Naaladl2, Sfrp2, Mark4, Mfsd6, Dgcr2, Ppih, Edem1, Bcl7b, Ssh1,
Cbln4, Slbp, Slc6a9, Vamp1, Pak1, C17ORF53, Mmaa, Mtss1, Cdc7, Itih3, Pfdn4, Ubxn2a, C14ORF166, Ubl4a, Gpr137, Efemp2, Aldob, Lig3, Suox, Ypel4, Eml3, Col15a1, Kcnip1, Lgals3bp, Dtx1,
Slc23a3, Slc34a1, Myb, Dtd1, Slc2a4, Adam28, Atpaf2, Eif3f, Ndor1, Prkn, Ccl17, Aaas, Clybl, Vwa5b2, Kcne2, Zbtb40, Cstb, Wnt4, Syt4, Fbxo10, Dctd, Tyk2, Trmu, Slc36a4, Wdr77,
Tspan6, Ghsr, Cars1, Dennd1b, Rsu1, Atp13a4, Slc29a4, Arhgap12, Cep120, Dppa4, Tmem106c, Gtf3c2, Flnb, Slc35b2, Akr7a5, Trmt11, Kcne4, Sncg, Scand1, Kif12, Zc3hav1, Tpcn2, Mccc1, Ppp2r2b, Stmn2,
Tead1, Pstk, Pon2, Tbkbp1, Folr2, Ttc4, Slc61a1, Crat, Tmem145, Cetn3, Btbd3, Gjb6, Yeats2, Hmgcs2, Lyrm1, Slc1a6, Srprb, Plcd1, Plcxd2, Vars1, Tspan17, Cds2, C16ORF13, Ano10, Cotl1,
Rhpn1, Prss42, Mastl, NAT6, Ubxn4, Bex3, Il17rb, Tars1, Arrdc1, Jag2, Sdsl, C17ORF80, Nutf2, Fam89b, Taf13, Slc27a4, Ift81, Ghr, Lsamp, Sema4g, Slc6a11, Pdk3, Galnt1, Ephb3, Mrpl32,
Optn, Ctif, Pcbp4, Cmtm4, Slc39a9, Pkd2l1, Spr, Zfp24, Carmil3, Laptm4a, C16ORF52, C15ORF27, Col16a1, Snap91, Yars1, Tmed4, Faim2, Btd, Chpt1, Chst8, Sec24b, Tat, Ctf1, Adora3, Htra2,
Prune2, Ublcp1, Srsf11, Nrbp1, Tspan4, Sass6, Clasp1, Ensa, TAZ, Prmt7, Nr2e3, Tnfrsf12a, Cept1, Ttll5, Myc, Scarb1, Smyd2, Prkar2a, G6pc3, Ccdc136, Tie1, Rwdd2a, Arpc2, Letmd1, Flt3,
Syt13, Tcea2, Fgd1, Emb, Map2k3, Ints8, C21ORF2, Pofut2, Hcrtr1, Apoo, Klhl34, Kndc1, Cachd1, Ankrd9, Rchy1, Plg, Oprl1, Fundc1, Zbtb24, Ankrd13d, Rbm38, Sprr1a, Col9a1, Atp13a2, Ddx39a,
Nrg4, Pgap4, Tanc1, Adcyap1, Zbtb7b, Crlf2, Ndrg3, Fzd8, Aldh9a1, Ret, Disp2, Hdac7, Kifc3, Idua, Hjurp, ZNF790, Hdac6, Arhgef1, Slc38a1, Podxl2, Atg7, Scnn1g, Barx2, Arid5b, Pla2g7,
Osgin1, Creb3l1, Cbln2, Lztfl1, Stat3, C1ql2, Usp8, Cisd2, Stat1, Ccne2, Slc38a4, Hck, Eif1b, Prkra, Grik1, Adcy8, Pdgfd, Utp3, Sfn, Traf5, Apc2, Pou2af3, Cdk2ap1, Gtf2a1, Alkbh3
